# sodium channel regulator activity (GO:0017080)

Organism: Rattus norvegicus
Source: miEAA, GO Annotations indirect mature

microRNAs (2):
- rno-miR-151-5p
- rno-miR-7a-5p
